Transcription factor: AT5G02460 (part 2 of 6)
Species: Arabidopsis thaliana
Database: AGRIS AtRegNet

DAP-seq targets, PMID 27203113, continued:
AT1G64235, AT1G64290, AT1G64310, AT1G64330, AT1G64355, AT1G64380, AT1G64385, AT1G64405, AT1G64450, AT1G64470, AT1G64510, AT1G64540, AT1G64563, AT1G64610, AT1G64620, AT1G64625, AT1G64700, AT1G64730, AT1G64760, AT1G64830, AT1G64850, AT1G64870, AT1G64880, AT1G64890, AT1G64910,
AT1G64920, AT1G65010, AT1G65020, AT1G65030, AT1G65032, AT1G65050, AT1G65080, AT1G65150, AT1G65270, AT1G65295, AT1G65342, AT1G65352, AT1G65481, AT1G65484, AT1G65486, AT1G65500, AT1G65570, AT1G65690, AT1G65710, AT1G65720, AT1G65750, AT1G65760, AT1G65780, AT1G65810, AT1G65830,
AT1G65845, AT1G65850, AT1G65875, AT1G65900, AT1G65920, AT1G65940, AT1G66020, AT1G66060, AT1G66070, AT1G66080, AT1G66090, AT1G66100, AT1G66110, AT1G66173, AT1G66180, AT1G66210, AT1G66235, AT1G66245, AT1G66250, AT1G66310, AT1G66330, AT1G66345, AT1G66360, AT1G66430, AT1G66450,
AT1G66460, AT1G66480, AT1G66490, AT1G66510, AT1G66620, AT1G66650, AT1G66660, AT1G66710, AT1G66720, AT1G66760, AT1G66790, AT1G66810, AT1G66850, AT1G66852, AT1G66855, AT1G66860, AT1G66870, AT1G66880, AT1G66890, AT1G66900, AT1G67000, AT1G67050, AT1G67060, AT1G67105, AT1G67120,
AT1G67148, AT1G67150, AT1G67160, AT1G67190, AT1G67200, AT1G67240, AT1G67250, AT1G67270, AT1G67280, AT1G67310, AT1G67325, AT1G67328, AT1G67340, AT1G67350, AT1G67365, AT1G67420, AT1G67470, AT1G67480, AT1G67510, AT1G67520, AT1G67530, AT1G67590, AT1G67600, AT1G67623, AT1G67640,
AT1G67645, AT1G67650, AT1G67700, AT1G67720, AT1G67750, AT1G67785, AT1G67792, AT1G67800, AT1G67820, AT1G67850, AT1G67865, AT1G67870, AT1G67880, AT1G67890, AT1G67900, AT1G67910, AT1G67950, AT1G68040, AT1G68080, AT1G68140, AT1G68160, AT1G68220, AT1G68230, AT1G68238, AT1G68240,
AT1G68250, AT1G68270, AT1G68280, AT1G68330, AT1G68340, AT1G68350, AT1G68360, AT1G68380, AT1G68390, AT1G68400, AT1G68410, AT1G68430, AT1G68470, AT1G68490, AT1G68500, AT1G68526, AT1G68552, AT1G68568, AT1G68580, AT1G68585, AT1G68630, AT1G68700, AT1G68710, AT1G68735, AT1G68780,
AT1G68810, AT1G68820, AT1G68907, AT1G68920, AT1G68935, AT1G68945, AT1G68950, AT1G68960, AT1G68970, AT1G69030, AT1G69060, AT1G69080, AT1G69100, AT1G69110, AT1G69140, AT1G69160, AT1G69170, AT1G69190, AT1G69210, AT1G69250, AT1G69252, AT1G69280, AT1G69300, AT1G69340, AT1G69350,
AT1G69360, AT1G69420, AT1G69430, AT1G69450, AT1G69460, AT1G69485, AT1G69520, AT1G69526, AT1G69570, AT1G69572, AT1G69580, AT1G69610, AT1G69650, AT1G69660, AT1G69680, AT1G69760, AT1G69790, AT1G69818, AT1G69825, AT1G69828, AT1G69840, AT1G69860, AT1G69900, AT1G69910, AT1G69950,
AT1G69990, AT1G70000, AT1G70010, AT1G70020, AT1G70030, AT1G70040, AT1G70080, AT1G70100, AT1G70110, AT1G70120, AT1G70130, AT1G70160, AT1G70200, AT1G70220, AT1G70250, AT1G70270, AT1G70280, AT1G70340, AT1G70360, AT1G70380, AT1G70390, AT1G70400, AT1G70420, AT1G70430, AT1G70470,
AT1G70480, AT1G70505, AT1G70518, AT1G70550, AT1G70581, AT1G70630, AT1G70640, AT1G70680, AT1G70720, AT1G70740, AT1G70750, AT1G70770, AT1G70780, AT1G70782, AT1G70790, AT1G70810, AT1G70870, AT1G70885, AT1G70900, AT1G70944, AT1G70949, AT1G70960, AT1G70970, AT1G70990, AT1G71000,
AT1G71015, AT1G71020, AT1G71070, AT1G71110, AT1G71140, AT1G71240, AT1G71360, AT1G71410, AT1G71420, AT1G71480, AT1G71528, AT1G71680, AT1G71690, AT1G71691, AT1G71695, AT1G71700, AT1G71710, AT1G71760, AT1G71810, AT1G71828, AT1G71866, AT1G71870, AT1G71900, AT1G71940, AT1G71950,
AT1G71970, AT1G72010, AT1G72060, AT1G72070, AT1G72120, AT1G72140, AT1G72141, AT1G72160, AT1G72175, AT1G72180, AT1G72190, AT1G72200, AT1G72210, AT1G72220, AT1G72240, AT1G72250, AT1G72270, AT1G72340, AT1G72410, AT1G72416, AT1G72420, AT1G72430, AT1G72490, AT1G72500, AT1G72540,
AT1G72570, AT1G72580, AT1G72600, AT1G72690, AT1G72700, AT1G72720, AT1G72760, AT1G72790, AT1G72800, AT1G72810, AT1G72820, AT1G72840, AT1G72870, AT1G72880, AT1G72890, AT1G72950, AT1G72960, AT1G73020, AT1G73066, AT1G73110, AT1G73120, AT1G73130, AT1G73180, AT1G73200, AT1G73210,
AT1G73350, AT1G73380, AT1G73390, AT1G73400, AT1G73440, AT1G73490, AT1G73530, AT1G73580, AT1G73600, AT1G73610, AT1G73620, AT1G73630, AT1G73660, AT1G73770, AT1G73780, AT1G73810, AT1G73820, AT1G73850, AT1G73860, AT1G73875, AT1G73890, AT1G73920, AT1G73950, AT1G74010, AT1G74055,
AT1G74130, AT1G74140, AT1G74150, AT1G74205, AT1G74220, AT1G74240, AT1G74300, AT1G74320, AT1G74330, AT1G74410, AT1G74440, AT1G74458, AT1G74490, AT1G74510, AT1G74610, AT1G74630, AT1G74640, AT1G74680, AT1G74730, AT1G74750, AT1G74790, AT1G74820, AT1G74840, AT1G74860, AT1G74870,
AT1G74940, AT1G75000, AT1G75050, AT1G75060, AT1G75090, AT1G75170, AT1G75190, AT1G75200, AT1G75210, AT1G75230, AT1G75260, AT1G75295, AT1G75360, AT1G75388, AT1G75394, AT1G75400, AT1G75460, AT1G75480, AT1G75490, AT1G75510, AT1G75530, AT1G75550, AT1G75560, AT1G75570, AT1G75580,
AT1G75600, AT1G75610, AT1G75620, AT1G75710, AT1G75717, AT1G75730, AT1G75740, AT1G75760, AT1G75770, AT1G75800, AT1G75810, AT1G75860, AT1G75880, AT1G75890, AT1G75891, AT1G75900, AT1G75920, AT1G75980, AT1G75990, AT1G76010, AT1G76070, AT1G76110, AT1G76140, AT1G76190, AT1G76230,
AT1G76240, AT1G76250, AT1G76270, AT1G76280, AT1G76350, AT1G76360, AT1G76380, AT1G76400, AT1G76405, AT1G76440, AT1G76460, AT1G76470, AT1G76550, AT1G76580, AT1G76590, AT1G76600, AT1G76610, AT1G76620, AT1G76660, AT1G76700, AT1G76740, AT1G76770, AT1G76780, AT1G76800, AT1G76830,
AT1G76840, AT1G76870, AT1G76878, AT1G76880, AT1G76892, AT1G76910, AT1G76940, AT1G76954, AT1G76994, AT1G77020, AT1G77040, AT1G77060, AT1G77090, AT1G77100, AT1G77122, AT1G77145, AT1G77150, AT1G77160, AT1G77220, AT1G77250, AT1G77280, AT1G77290, AT1G77310, AT1G77330, AT1G77340,
AT1G77400, AT1G77405, AT1G77460, AT1G77480, AT1G77500, AT1G77520, AT1G77525, AT1G77570, AT1G77580, AT1G77600, AT1G77610, AT1G77640, AT1G77655, AT1G77660, AT1G77670, AT1G77680, AT1G77682, AT1G77700, AT1G77746, AT1G77750, AT1G77765, AT1G77780, AT1G77800, AT1G77810, AT1G77830,
AT1G77840, AT1G77855, AT1G77880, AT1G77885, AT1G77890, AT1G77910, AT1G77930, AT1G77940, AT1G77992, AT1G78010, AT1G78020, AT1G78060, AT1G78070, AT1G78095, AT1G78110, AT1G78140, AT1G78170, AT1G78180, AT1G78200, AT1G78230, AT1G78250, AT1G78265, AT1G78310, AT1G78400, AT1G78410,
AT1G78450, AT1G78480, AT1G78500, AT1G78520, AT1G78530, AT1G78720, AT1G78730, AT1G78810, AT1G78820, AT1G78850, AT1G78860, AT1G78865, AT1G78880, AT1G78882, AT1G78890, AT1G78922, AT1G78930, AT1G78940, AT1G79020, AT1G79030, AT1G79060, AT1G79070, AT1G79100, AT1G79120, AT1G79130,
AT1G79150, AT1G79240, AT1G79245, AT1G79420, AT1G79470, AT1G79480, AT1G79510, AT1G79520, AT1G79540, AT1G79570, AT1G79620, AT1G79630, AT1G79640, AT1G79720, AT1G79740, AT1G79780, AT1G79870, AT1G79910, AT1G79970, AT1G79980, AT1G79990, AT1G80000, AT1G80020, AT1G80030, AT1G80060,
AT1G80120, AT1G80130, AT1G80170, AT1G80200, AT1G80220, AT1G80230, AT1G80280, AT1G80360, AT1G80380, AT1G80400, AT1G80440, AT1G80450, AT1G80500, AT1G80510, AT1G80520, AT1G80530, AT1G80540, AT1G80580, AT1G80610, AT1G80620, AT1G80630, AT1G80640, AT1G80690, AT1G80700, AT1G80745,
AT1G80750, AT1G80810, AT1G80831, AT1G80850, AT1G80865, AT1G80870, AT1G80880, AT1G80940, AT1G80960, AT1G80970, AT2G01023, AT2G01050, AT2G01060, AT2G01080, AT2G01100, AT2G01130, AT2G01210, AT2G01220, AT2G01240, AT2G01275, AT2G01410, AT2G01422, AT2G01460, AT2G01560, AT2G01580,
AT2G01630, AT2G01680, AT2G01690, AT2G01710, AT2G01755, AT2G01780, AT2G01800, AT2G01810, AT2G01818, AT2G01820, AT2G01840, AT2G01900, AT2G01913, AT2G01970, AT2G01990, AT2G02023, AT2G02050, AT2G02060, AT2G02061, AT2G02103, AT2G02110, AT2G02160, AT2G02170, AT2G02190, AT2G02205,
AT2G02210, AT2G02260, AT2G02290, AT2G02330, AT2G02370, AT2G02400, AT2G02410, AT2G02430, AT2G02440, AT2G02490, AT2G02498, AT2G02515, AT2G02520, AT2G02550, AT2G02600, AT2G02610, AT2G02620, AT2G02630, AT2G02640, AT2G02650, AT2G02670, AT2G02680, AT2G02700, AT2G02795, AT2G02830,
AT2G02835, AT2G02870, AT2G02880, AT2G02900, AT2G02910, AT2G03000, AT2G03010, AT2G03100, AT2G03110, AT2G03180, AT2G03240, AT2G03250, AT2G03291, AT2G03300, AT2G03350, AT2G03360, AT2G03370, AT2G03410, AT2G03420, AT2G03470, AT2G03490, AT2G03500, AT2G03505, AT2G03540, AT2G03560,
AT2G03570, AT2G03580, AT2G03610, AT2G03630, AT2G03640, AT2G03650, AT2G03700, AT2G03740, AT2G03750, AT2G03770, AT2G03790, AT2G03810, AT2G03822, AT2G03850, AT2G03900, AT2G03930, AT2G03931, AT2G03932, AT2G03933, AT2G03934, AT2G03935, AT2G03937, AT2G03950, AT2G03955, AT2G03958,
AT2G03960, AT2G03972, AT2G03980, AT2G03990, AT2G04020, AT2G04033, AT2G04036, AT2G04037, AT2G04041, AT2G04045, AT2G04047, AT2G04050, AT2G04060, AT2G04070, AT2G04090, AT2G04100, AT2G04110, AT2G04115, AT2G04150, AT2G04170, AT2G04210, AT2G04220, AT2G04230, AT2G04235, AT2G04250,
AT2G04260, AT2G04280, AT2G04290, AT2G04305, AT2G04340, AT2G04360, AT2G04370, AT2G04380, AT2G04400, AT2G04460, AT2G04480, AT2G04495, AT2G04500, AT2G04515, AT2G04540, AT2G04580, AT2G04620, AT2G04650, AT2G04675, AT2G04690, AT2G04700, AT2G04730, AT2G04740, AT2G04750, AT2G04770,
AT2G04795, AT2G04800, AT2G04820, AT2G04865, AT2G04870, AT2G04900, AT2G04920, AT2G04925, AT2G05010, AT2G05020, AT2G05025, AT2G05040, AT2G05050, AT2G05060, AT2G05087, AT2G05110, AT2G05150, AT2G05200, AT2G05230, AT2G05240, AT2G05260, AT2G05270, AT2G05294, AT2G05320, AT2G05330,
AT2G05340, AT2G05350, AT2G05360, AT2G05370, AT2G05390, AT2G05400, AT2G05410, AT2G05420, AT2G05441, AT2G05500, AT2G05530, AT2G05540, AT2G05550, AT2G05560, AT2G05570, AT2G05580, AT2G05590, AT2G05600, AT2G05632, AT2G05640, AT2G05645, AT2G05647, AT2G05715, AT2G05750, AT2G05760,
AT2G05786, AT2G05803, AT2G05812, AT2G05820, AT2G05830, AT2G05845, AT2G05890, AT2G05910, AT2G05914, AT2G05915, AT2G05920, AT2G05930, AT2G05935, AT2G05950, AT2G05970, AT2G05980, AT2G05985, AT2G06020, AT2G06040, AT2G06045, AT2G06070, AT2G06080, AT2G06095, AT2G06140, AT2G06166,
AT2G06170, AT2G06190, AT2G06235, AT2G06280, AT2G06296, AT2G06390, AT2G06400, AT2G06410, AT2G06420, AT2G06500, AT2G06560, AT2G06562, AT2G06660, AT2G06750, AT2G06760, AT2G06770, AT2G06780, AT2G06810, AT2G06822, AT2G06830, AT2G06845, AT2G06875, AT2G06880, AT2G06922, AT2G06973,
AT2G06985, AT2G07030, AT2G07042, AT2G07070, AT2G07090, AT2G07150, AT2G07155, AT2G07160, AT2G07170, AT2G07180, AT2G07190, AT2G07200, AT2G07210, AT2G07212, AT2G07215, AT2G07220, AT2G07240, AT2G07260, AT2G07270, AT2G07280, AT2G07300, AT2G07310, AT2G07360, AT2G07362, AT2G07420,
AT2G07470, AT2G07510, AT2G07520, AT2G07521, AT2G07530, AT2G07550, AT2G07580, AT2G07600, AT2G07630, AT2G07640, AT2G07687, AT2G07716, AT2G07740, AT2G07780, AT2G07790, AT2G07791, AT2G07811, AT2G07835, AT2G07880, AT2G08986, AT2G09800, AT2G09860, AT2G09900, AT2G09960, AT2G09992,
AT2G10020, AT2G10120, AT2G10160, AT2G10253, AT2G10256, AT2G10260, AT2G10265, AT2G10300, AT2G10405, AT2G10420, AT2G10430, AT2G10537, AT2G10550, AT2G10555, AT2G10590, AT2G10605, AT2G10608, AT2G10614, AT2G10735, AT2G10760, AT2G10802, AT2G10820, AT2G10830, AT2G10850, AT2G10910,
AT2G10931, AT2G10940, AT2G10960, AT2G10965, AT2G10970, AT2G10975, AT2G10980, AT2G10990, AT2G11005, AT2G11010, AT2G11020, AT2G11030, AT2G11040, AT2G11135, AT2G11140, AT2G11150, AT2G11165, AT2G11200, AT2G11220, AT2G11235, AT2G11240, AT2G11270, AT2G11320, AT2G11330, AT2G11345,
AT2G11350, AT2G11462, AT2G11522, AT2G11600, AT2G11620, AT2G11626, AT2G11630, AT2G11640, AT2G11800, AT2G11820, AT2G11830, AT2G11870, AT2G11880, AT2G11891, AT2G11983, AT2G12083, AT2G12320, AT2G12325, AT2G12330, AT2G12340, AT2G12385, AT2G12390, AT2G12407, AT2G12408, AT2G12410,
AT2G12440, AT2G12450, AT2G12461, AT2G12462, AT2G12470, AT2G12475, AT2G12500, AT2G12510, AT2G12557, AT2G12640, AT2G12646, AT2G12650, AT2G12660, AT2G12670, AT2G12730, AT2G12760, AT2G12770, AT2G12780, AT2G12870, AT2G12900, AT2G12905, AT2G12910, AT2G12945, AT2G13090, AT2G13110,
AT2G13115, AT2G13116, AT2G13146, AT2G13150, AT2G13170, AT2G13175, AT2G13190, AT2G13280, AT2G13295, AT2G13300, AT2G13350, AT2G13363, AT2G13380, AT2G13410, AT2G13420, AT2G13431, AT2G13440, AT2G13450, AT2G13460, AT2G13463, AT2G13469, AT2G13470, AT2G13500, AT2G13510, AT2G13542,
AT2G13547, AT2G13580, AT2G13590, AT2G13623, AT2G13630, AT2G13665, AT2G13690, AT2G13706, AT2G13720, AT2G13730, AT2G13750, AT2G13760, AT2G13830, AT2G13840, AT2G13851, AT2G13895, AT2G13900, AT2G13970, AT2G13975, AT2G13990, AT2G14045, AT2G14060, AT2G14070, AT2G14090, AT2G14110,
AT2G14160, AT2G14180, AT2G14190, AT2G14200, AT2G14206, AT2G14247, AT2G14270, AT2G14280, AT2G14289, AT2G14290, AT2G14370, AT2G14390, AT2G14420, AT2G14440, AT2G14450, AT2G14500, AT2G14510, AT2G14520, AT2G14600, AT2G14605, AT2G14630, AT2G14660, AT2G14661, AT2G14690, AT2G14692,
AT2G14700, AT2G14730, AT2G14760, AT2G14770, AT2G14790, AT2G14793, AT2G14810, AT2G14830, AT2G14835, AT2G14840, AT2G14843, AT2G14850, AT2G14860, AT2G14900, AT2G14910, AT2G14940, AT2G14950, AT2G14980, AT2G14990, AT2G15010, AT2G15012, AT2G15017, AT2G15020, AT2G15025, AT2G15045,
AT2G15100, AT2G15128, AT2G15150, AT2G15160, AT2G15170, AT2G15180, AT2G15240, AT2G15250, AT2G15270, AT2G15292, AT2G15300, AT2G15320, AT2G15325, AT2G15340, AT2G15345, AT2G15360, AT2G15410, AT2G15420, AT2G15440, AT2G15500, AT2G15510, AT2G15555, AT2G15580, AT2G15590, AT2G15600,
AT2G15610, AT2G15710, AT2G15720, AT2G15730, AT2G15740, AT2G15750, AT2G15800, AT2G15830, AT2G15840, AT2G15850, AT2G15870, AT2G15910, AT2G16000, AT2G16005, AT2G16015, AT2G16018, AT2G16019, AT2G16050, AT2G16110, AT2G16140, AT2G16180, AT2G16200, AT2G16210, AT2G16220, AT2G16225,
AT2G16240, AT2G16250, AT2G16270, AT2G16290, AT2G16300, AT2G16340, AT2G16380, AT2G16385, AT2G16405, AT2G16410, AT2G16420, AT2G16460, AT2G16490, AT2G16510, AT2G16530, AT2G16535, AT2G16560, AT2G16575, AT2G16580, AT2G16586, AT2G16592, AT2G16595, AT2G16620, AT2G16630, AT2G16660,
AT2G16670, AT2G16680, AT2G16690, AT2G16710, AT2G16730, AT2G16750, AT2G16760, AT2G16810, AT2G16835, AT2G16860, AT2G16870, AT2G16881, AT2G16895, AT2G16900, AT2G16905, AT2G16940, AT2G16955, AT2G16960, AT2G16980, AT2G16990, AT2G17036, AT2G17050, AT2G17055, AT2G17060, AT2G17080,
AT2G17110, AT2G17115, AT2G17140, AT2G17150, AT2G17300, AT2G17305, AT2G17320, AT2G17442, AT2G17460, AT2G17490, AT2G17500, AT2G17525, AT2G17540, AT2G17600, AT2G17610, AT2G17660, AT2G17723, AT2G17740, AT2G17760, AT2G17830, AT2G17860, AT2G17880, AT2G17920, AT2G17930, AT2G17960,
AT2G17970, AT2G17990, AT2G18010, AT2G18070, AT2G18090, AT2G18140, AT2G18150, AT2G18162, AT2G18180, AT2G18190, AT2G18193, AT2G18196, AT2G18220, AT2G18240, AT2G18323, AT2G18360, AT2G18410, AT2G18420, AT2G18480, AT2G18530, AT2G18540, AT2G18570, AT2G18580, AT2G18590, AT2G18600,
AT2G18630, AT2G18740, AT2G18750, AT2G18770, AT2G18780, AT2G18850, AT2G18860, AT2G18876, AT2G18890, AT2G18910, AT2G18920, AT2G18938, AT2G18969, AT2G18980, AT2G19010, AT2G19050, AT2G19060, AT2G19090, AT2G19100, AT2G19120, AT2G19130, AT2G19146, AT2G19150, AT2G19160, AT2G19180,
AT2G19200, AT2G19210, AT2G19220, AT2G19240, AT2G19250, AT2G19260, AT2G19290, AT2G19300, AT2G19310, AT2G19360, AT2G19385, AT2G19400, AT2G19410, AT2G19420, AT2G19440, AT2G19460, AT2G19530, AT2G19540, AT2G19572, AT2G19582, AT2G19610, AT2G19650, AT2G19660, AT2G19700, AT2G19750,
AT2G19780, AT2G19790, AT2G19796, AT2G19802, AT2G19803, AT2G19806, AT2G19825, AT2G19850, AT2G19880, AT2G19910, AT2G19920, AT2G19930, AT2G19940, AT2G19970, AT2G20010, AT2G20030, AT2G20050, AT2G20060, AT2G20100, AT2G20142, AT2G20170, AT2G20280, AT2G20298, AT2G20320, AT2G20330,
AT2G20350, AT2G20380, AT2G20463, AT2G20590, AT2G20595, AT2G20597, AT2G20613, AT2G20618, AT2G20620, AT2G20625, AT2G20635, AT2G20690, AT2G20723, AT2G20724, AT2G20740, AT2G20835, AT2G20970, AT2G21010, AT2G21020, AT2G21045, AT2G21080, AT2G21100, AT2G21130, AT2G21185, AT2G21188,
AT2G21190, AT2G21195, AT2G21210, AT2G21220, AT2G21230, AT2G21235, AT2G21237, AT2G21250, AT2G21300, AT2G21310, AT2G21340, AT2G21420, AT2G21430, AT2G21440, AT2G21460, AT2G21480, AT2G21500, AT2G21510, AT2G21530, AT2G21550, AT2G21570, AT2G21640, AT2G21655, AT2G21680, AT2G21690,
AT2G21780, AT2G21860, AT2G21895, AT2G21905, AT2G21920, AT2G22030, AT2G22050, AT2G22070, AT2G22080, AT2G22088, AT2G22160, AT2G22180, AT2G22200, AT2G22210, AT2G22220, AT2G22241, AT2G22270, AT2G22320, AT2G22345, AT2G22420, AT2G22426, AT2G22460, AT2G22482, AT2G22510, AT2G22520,
AT2G22600, AT2G22610, AT2G22620, AT2G22650, AT2G22690, AT2G22720, AT2G22730, AT2G22750, AT2G22760, AT2G22790, AT2G22795, AT2G22802, AT2G22805, AT2G22807, AT2G22880, AT2G22900, AT2G22905, AT2G22930, AT2G22941, AT2G22955, AT2G23020, AT2G23040, AT2G23060, AT2G23067, AT2G23118,
AT2G23142, AT2G23160, AT2G23171, AT2G23300, AT2G23321, AT2G23330, AT2G23360, AT2G23400, AT2G23440, AT2G23450, AT2G23520, AT2G23530, AT2G23672, AT2G23680, AT2G23690, AT2G23700, AT2G23710, AT2G23720, AT2G23755, AT2G23780, AT2G23790, AT2G23830, AT2G23834, AT2G23870, AT2G23880,
AT2G23890, AT2G23900, AT2G23945, AT2G23950, AT2G23960, AT2G23985, AT2G24030, AT2G24040, AT2G24060, AT2G24080, AT2G24110, AT2G24140, AT2G24170, AT2G24205, AT2G24230, AT2G24240, AT2G24250, AT2G24255, AT2G24280, AT2G24285, AT2G24330, AT2G24350, AT2G24360, AT2G24420, AT2G24440,
AT2G24513, AT2G24530, AT2G24545, AT2G24560, AT2G24580, AT2G24615, AT2G24617, AT2G24625, AT2G24650, AT2G24690, AT2G24693, AT2G24696, AT2G24700, AT2G24735, AT2G24750, AT2G24755, AT2G24760, AT2G24761, AT2G24800, AT2G24810, AT2G24830, AT2G24880, AT2G24950, AT2G24960, AT2G24990,
AT2G25070, AT2G25100, AT2G25120, AT2G25130, AT2G25150, AT2G25185, AT2G25190, AT2G25200, AT2G25220, AT2G25270, AT2G25305, AT2G25310, AT2G25312, AT2G25320, AT2G25370, AT2G25380, AT2G25409, AT2G25430, AT2G25460, AT2G25480, AT2G25482, AT2G25500, AT2G25530, AT2G25560, AT2G25565,
AT2G25590, AT2G25625, AT2G25650, AT2G25670, AT2G25690, AT2G25697, AT2G25730, AT2G25735, AT2G25737, AT2G25760, AT2G25770, AT2G25780, AT2G25790, AT2G25800, AT2G25910, AT2G25920, AT2G25950, AT2G25970, AT2G25975, AT2G26030, AT2G26050, AT2G26110, AT2G26120, AT2G26190, AT2G26200,
AT2G26210, AT2G26230, AT2G26267, AT2G26270, AT2G26340, AT2G26380, AT2G26390, AT2G26440, AT2G26450, AT2G26455, AT2G26470, AT2G26500, AT2G26520, AT2G26600, AT2G26620, AT2G26680, AT2G26690, AT2G26692, AT2G26695, AT2G26720, AT2G26730, AT2G26780, AT2G26790, AT2G26800, AT2G26810,
AT2G26860, AT2G26865, AT2G26882, AT2G26940, AT2G27060, AT2G27080, AT2G27090, AT2G27130, AT2G27140, AT2G27160, AT2G27180, AT2G27228, AT2G27229, AT2G27240, AT2G27270, AT2G27280, AT2G27310, AT2G27315, AT2G27320, AT2G27340, AT2G27375, AT2G27385, AT2G27389, AT2G27402, AT2G27420,
AT2G27430, AT2G27440, AT2G27460, AT2G27480, AT2G27500, AT2G27505, AT2G27520, AT2G27535, AT2G27540, AT2G27560, AT2G27570, AT2G27590, AT2G27610, AT2G27650, AT2G27680, AT2G27710, AT2G27730, AT2G27750, AT2G27770, AT2G27775, AT2G27780, AT2G27790, AT2G27830, AT2G27850, AT2G27870,
AT2G27935, AT2G27950, AT2G27980, AT2G28010, AT2G28060, AT2G28080, AT2G28085, AT2G28120, AT2G28130, AT2G28140, AT2G28150, AT2G28200, AT2G28220, AT2G28270, AT2G28280, AT2G28310, AT2G28315, AT2G28330, AT2G28360, AT2G28390, AT2G28401, AT2G28410, AT2G28460, AT2G28480, AT2G28490,
AT2G28507, AT2G28510, AT2G28540, AT2G28570, AT2G28580, AT2G28590, AT2G28600, AT2G28605, AT2G28620, AT2G28625, AT2G28660, AT2G28671, AT2G28690, AT2G28710, AT2G28720, AT2G28750, AT2G28770, AT2G28780, AT2G28790, AT2G28810, AT2G28870, AT2G28920, AT2G28940, AT2G28970, AT2G28990,
AT2G29000, AT2G29010, AT2G29020, AT2G29065, AT2G29210, AT2G29250, AT2G29260, AT2G29300, AT2G29310, AT2G29320, AT2G29430, AT2G29510, AT2G29590, AT2G29660, AT2G29770, AT2G29780, AT2G29790, AT2G29800, AT2G29810, AT2G29840, AT2G29860, AT2G29910, AT2G29920, AT2G29970, AT2G29995,
AT2G30020, AT2G30032, AT2G30050, AT2G30060, AT2G30090, AT2G30100, AT2G30115, AT2G30120, AT2G30150, AT2G30160, AT2G30220, AT2G30270, AT2G30300, AT2G30310, AT2G30320, AT2G30362, AT2G30380, AT2G30450, AT2G30460, AT2G30480, AT2G30540, AT2G30550, AT2G30600, AT2G30615, AT2G30620,
AT2G30650, AT2G30660, AT2G30670, AT2G30690, AT2G30695, AT2G30700, AT2G30710, AT2G30740, AT2G30766, AT2G30780, AT2G30830, AT2G30840, AT2G30850, AT2G30890, AT2G30925, AT2G30933, AT2G30940, AT2G30942, AT2G30960, AT2G30984, AT2G31018, AT2G31050, AT2G31080, AT2G31090, AT2G31110,
AT2G31140, AT2G31141, AT2G31210, AT2G31215, AT2G31240, AT2G31271, AT2G31290, AT2G31335, AT2G31345, AT2G31370, AT2G31390, AT2G31425, AT2G31432, AT2G31440, AT2G31480, AT2G31490, AT2G31520, AT2G31540, AT2G31560, AT2G31620, AT2G31625, AT2G31700, AT2G31710, AT2G31730, AT2G31800,
AT2G31810, AT2G31820, AT2G31850, AT2G31902, AT2G31920, AT2G31930, AT2G31940, AT2G31981, AT2G31990, AT2G32000, AT2G32020, AT2G32060, AT2G32110, AT2G32170, AT2G32190, AT2G32200, AT2G32210, AT2G32235, AT2G32240, AT2G32275, AT2G32280, AT2G32295, AT2G32310, AT2G32320, AT2G32360,
AT2G32415, AT2G32450, AT2G32470, AT2G32487, AT2G32520, AT2G32710, AT2G32760, AT2G32785, AT2G32788, AT2G32795, AT2G32820, AT2G32850, AT2G32880, AT2G32885, AT2G32905, AT2G32910, AT2G32970, AT2G33000, AT2G33010, AT2G33160, AT2G33170, AT2G33175, AT2G33180, AT2G33200, AT2G33205,
AT2G33320, AT2G33350, AT2G33360, AT2G33400, AT2G33435, AT2G33490, AT2G33509, AT2G33510, AT2G33520, AT2G33550, AT2G33620, AT2G33707, AT2G33720, AT2G33760, AT2G33793, AT2G33796, AT2G33830, AT2G33845, AT2G34000, AT2G34020, AT2G34080, AT2G34110, AT2G34123, AT2G34140, AT2G34150,
AT2G34185, AT2G34186, AT2G34190, AT2G34200, AT2G34230, AT2G34238, AT2G34240, AT2G34290, AT2G34310, AT2G34320, AT2G34330, AT2G34340, AT2G34350, AT2G34355, AT2G34357, AT2G34360, AT2G34380, AT2G34510, AT2G34530, AT2G34585, AT2G34590, AT2G34620, AT2G34655, AT2G34670, AT2G34730,
AT2G34740, AT2G34800, AT2G34810, AT2G34890, AT2G34950, AT2G35030, AT2G35080, AT2G35090, AT2G35120, AT2G35130, AT2G35155, AT2G35170, AT2G35250, AT2G35260, AT2G35280, AT2G35290, AT2G35310, AT2G35345, AT2G35360, AT2G35410, AT2G35540, AT2G35570, AT2G35580, AT2G35590, AT2G35613,
AT2G35637, AT2G35680, AT2G35730, AT2G35738, AT2G35810, AT2G35820, AT2G35850, AT2G35859, AT2G35880, AT2G35900, AT2G35920, AT2G36090, AT2G36110, AT2G36140, AT2G36180, AT2G36200, AT2G36220, AT2G36280, AT2G36290, AT2G36325, AT2G36340, AT2G36350, AT2G36355, AT2G36370, AT2G36402,
AT2G36410, AT2G36440, AT2G36470, AT2G36485, AT2G36500, AT2G36520, AT2G36550, AT2G36560, AT2G36570, AT2G36571, AT2G36600, AT2G36630, AT2G36650, AT2G36670, AT2G36690, AT2G36695, AT2G36720, AT2G36724, AT2G36730, AT2G36810, AT2G36815, AT2G36835, AT2G36881, AT2G36885, AT2G36916,
AT2G36950, AT2G36970, AT2G37030, AT2G37035, AT2G37050, AT2G37070, AT2G37100, AT2G37110, AT2G37120, AT2G37130, AT2G37150, AT2G37160, AT2G37195, AT2G37200, AT2G37220, AT2G37290, AT2G37370, AT2G37420, AT2G37435, AT2G37440, AT2G37470, AT2G37478, AT2G37480, AT2G37510, AT2G37520,
AT2G37540, AT2G37555, AT2G37600, AT2G37650, AT2G37750, AT2G37800, AT2G37810, AT2G37870, AT2G37880, AT2G37900, AT2G37910, AT2G37930, AT2G37950, AT2G37975, AT2G37980, AT2G38070, AT2G38090, AT2G38150, AT2G38180, AT2G38240, AT2G38250, AT2G38255, AT2G38260, AT2G38350, AT2G38370,
AT2G38410, AT2G38500, AT2G38510, AT2G38550, AT2G38590, AT2G38600, AT2G38610, AT2G38630, AT2G38646, AT2G38660, AT2G38680, AT2G38710, AT2G38730, AT2G38780, AT2G38800, AT2G38830, AT2G38840, AT2G38920, AT2G38950, AT2G38970, AT2G38995, AT2G39000, AT2G39020, AT2G39130, AT2G39160,
AT2G39170, AT2G39210, AT2G39240, AT2G39260, AT2G39280, AT2G39300, AT2G39320, AT2G39360, AT2G39390, AT2G39410, AT2G39420, AT2G39445, AT2G39500, AT2G39560, AT2G39630, AT2G39650, AT2G39710, AT2G39782, AT2G39805, AT2G39850, AT2G39851, AT2G39855, AT2G39860, AT2G39870, AT2G39920,
AT2G39950, AT2G39960, AT2G39980, AT2G40004, AT2G40020, AT2G40050, AT2G40070, AT2G40081, AT2G40095, AT2G40110, AT2G40116, AT2G40120, AT2G40130, AT2G40200, AT2G40205, AT2G40230, AT2G40233, AT2G40240, AT2G40250, AT2G40260, AT2G40270, AT2G40290, AT2G40310, AT2G40350, AT2G40360,
AT2G40390, AT2G40400, AT2G40420, AT2G40430, AT2G40440, AT2G40480, AT2G40500, AT2G40520, AT2G40530, AT2G40560, AT2G40570, AT2G40620, AT2G40630, AT2G40640, AT2G40660, AT2G40710, AT2G40720, AT2G40760, AT2G40765, AT2G40770, AT2G40802, AT2G40815, AT2G40820, AT2G40910, AT2G40925,
AT2G40980, AT2G40990, AT2G40995, AT2G41020, AT2G41050, AT2G41080, AT2G41130, AT2G41170, AT2G41190, AT2G41225, AT2G41231, AT2G41250, AT2G41330, AT2G41360, AT2G41380, AT2G41410, AT2G41440, AT2G41445, AT2G41450, AT2G41451, AT2G41480, AT2G41550, AT2G41570, AT2G41590, AT2G41620,
AT2G41640, AT2G41705, AT2G41710, AT2G41730, AT2G41745, AT2G41790, AT2G41800, AT2G41810, AT2G41820, AT2G41830, AT2G41835, AT2G41890, AT2G41905, AT2G41910, AT2G41920, AT2G41930, AT2G41960, AT2G41980, AT2G42005, AT2G42030, AT2G42040, AT2G42100, AT2G42110, AT2G42140, AT2G42170,
AT2G42190, AT2G42300, AT2G42310, AT2G42320, AT2G42330, AT2G42350, AT2G42360, AT2G42365, AT2G42450, AT2G42460, AT2G42470, AT2G42480, AT2G42550, AT2G42560, AT2G42640, AT2G42650, AT2G42700, AT2G42720, AT2G42730, AT2G42835, AT2G42860, AT2G42910, AT2G42960, AT2G42970, AT2G42990,
AT2G43090, AT2G43110, AT2G43120, AT2G43140, AT2G43141, AT2G43150, AT2G43160, AT2G43230, AT2G43235, AT2G43240, AT2G43250, AT2G43260, AT2G43300, AT2G43320, AT2G43340, AT2G43371, AT2G43440, AT2G43445, AT2G43450, AT2G43480, AT2G43500, AT2G43530, AT2G43550, AT2G43560, AT2G43600,
AT2G43610, AT2G43660, AT2G43700, AT2G43720, AT2G43730, AT2G43740, AT2G43760, AT2G43795, AT2G43800, AT2G43850, AT2G43865, AT2G43871, AT2G43880, AT2G43890, AT2G43945, AT2G44000, AT2G44010, AT2G44070, AT2G44090, AT2G44120, AT2G44130, AT2G44200, AT2G44210, AT2G44220, AT2G44240,
AT2G44250, AT2G44255, AT2G44280, AT2G44290, AT2G44304, AT2G44330, AT2G44360, AT2G44430, AT2G44530, AT2G44578, AT2G44581, AT2G44600, AT2G44660, AT2G44670, AT2G44760, AT2G44798, AT2G44800, AT2G44820, AT2G44830, AT2G44850, AT2G44860, AT2G44920, AT2G44930, AT2G44940, AT2G44970,
AT2G45040, AT2G45060, AT2G45090, AT2G45120, AT2G45126, AT2G45161, AT2G45220, AT2G45300, AT2G45340, AT2G45360, AT2G45390, AT2G45403, AT2G45434, AT2G45460, AT2G45530, AT2G45540, AT2G45590, AT2G45630, AT2G45670, AT2G45720, AT2G45810, AT2G45820, AT2G45850, AT2G46060, AT2G46100,
AT2G46140, AT2G46200, AT2G46250, AT2G46308, AT2G46320, AT2G46375, AT2G46380, AT2G46420, AT2G46455, AT2G46535, AT2G46550, AT2G46572, AT2G46580, AT2G46600, AT2G46630, AT2G46640, AT2G46662, AT2G46690, AT2G46780, AT2G46787, AT2G46810, AT2G46890, AT2G46900, AT2G46915, AT2G46930,
AT2G46940, AT2G47020, AT2G47120, AT2G47150, AT2G47250, AT2G47280, AT2G47310, AT2G47390, AT2G47440, AT2G47500, AT2G47550, AT2G47560, AT2G47570, AT2G47670, AT2G47740, AT2G47780, AT2G47820, AT2G47830, AT2G47890, AT2G47960, AT2G47970, AT2G48020, AT2G48030, AT2G48060, AT2G48075,
AT2G48080, AT2G48090, AT2G48130, AT2G48160, AT3G01175, AT3G01210, AT3G01230, AT3G01270, AT3G01300, AT3G01310, AT3G01325, AT3G01327, AT3G01328, AT3G01350, AT3G01380, AT3G01400, AT3G01430, AT3G01472, AT3G01490, AT3G01516, AT3G01660, AT3G01690, AT3G01710, AT3G01750, AT3G01790,
AT3G01810, AT3G01860, AT3G01870, AT3G01930, AT3G01961, AT3G01980, AT3G02010, AT3G02060, AT3G02070, AT3G02080, AT3G02120, AT3G02160, AT3G02200, AT3G02220, AT3G02242, AT3G02250, AT3G02270, AT3G02290, AT3G02300, AT3G02315, AT3G02360, AT3G02370, AT3G02390, AT3G02480, AT3G02490
